# L-arginine biosynthetic process

Organism: Xenopus tropicalis
Source: Gene Ontology annotations
Aspect: biological process
Evidence codes: IBA biological aspect of ancestor; IEA electronic annotation; ISS sequence or structural similarity

The chemical reactions and pathways resulting in the formation of arginine, 2-amino-5-(carbamimidamido)pentanoic acid.

Genes annotated directly (5):
- stag1 (STAG1 cohesin complex component): involved in, IBA
- ass1 (argininosuccinate synthase 1): acts upstream of or within, IEA; ISS | involved in, IBA
- asl (argininosuccinate lyase): involved in, IBA
- nags (N-acetylglutamate synthase): acts upstream of or within, IEA
- otc (ornithine transcarbamylase): involved in, IBA

Identifier: GO:0006526
Synonyms: arginine anabolism; arginine biosynthesis; arginine formation; arginine synthesis
Parent terms: is a arginine metabolic process; is a glutamate family amino acid biosynthetic process
